regulation of transcription by RNA polymerase II
Aspergillus nidulans FGSC A4, Gene Ontology annotations

Any process that modulates the frequency, rate or extent of transcription mediated by RNA polymerase II.

Identifier: GO:0006357
Synonyms: regulation of transcription from Pol II promoter; regulation of transcription from RNA polymerase II promoter
Parent terms: is a regulation of DNA-templated transcription
Regulates: regulates transcription by RNA polymerase II
Child terms with annotated genes: negative regulation of transcription by RNA polymerase II (44); positive regulation of transcription by RNA polymerase II (223); regulation of transcription initiation by RNA polymerase II (15); regulation of ribosomal protein gene transcription by RNA polymerase II (2)
Aspect: biological process
Evidence codes: IBA biological aspect of ancestor; IDA direct assay; IEA electronic annotation; IMP mutant phenotype; ISM sequence model

Genes annotated directly (7):
- abaA (transcription factor AbaA): involved in, IBA | acts upstream of or within, IMP PMID:2655931; IMP PMID:2823119
- wetA (developmental regulatory protein WetA): involved in, IBA | acts upstream of or within, IMP PMID:2823119
- flbB (protein flbB): acts upstream of or within, IDA PMID:17993569; IMP PMID:21624998; ISM PMID:17993569
- flbA (developmental regulator FlbA): acts upstream of or within, IMP PMID:21624998
- stuA (regulator stuA): acts upstream of or within, IMP PMID:9312029
- flbC (protein flbC): involved in, IBA | acts upstream of or within, IMP PMID:20624219; IMP PMID:21624998
- brlA (C2H2 type transcription factor BrlA): acts upstream of or within, IDA PMID:8417986; IMP PMID:2655931; IMP PMID:2823119; IMP PMID:3293800

Genes annotated directly: involved in, IEA (244):
ANIA_03217, ssn3, ANIA_01232, ANIA_10597, ANIA_01599, ANIA_08161, ANIA_01028, ANIA_07163, ANIA_10083, ANIA_07223, ptkA, ANIA_10550, schA, ANIA_01962, ANIA_06062, ANIA_04175, ANIA_00396, ANIA_00388, ANIA_06218, ANIA_08426, ANIA_09147, ANIA_10659, ANIA_08535, dbaA, ANIA_10128,
alnR, ANIA_00096, ANIA_02672, ANIA_10504, ANIA_11185, ANIA_00094, ANIA_00902, ANIA_10897, ANIA_10910, ANIA_00937, ANIA_02036, ANIA_04118, ANIA_06512, ANIA_03502, gcnE, ANIA_02046, acuK, ANIA_04606, ANIA_03369, prtT, ANIA_06322, ANIA_10623, ANIA_00719, ANIA_04160, snf4,
ANIA_11118, asqA, ANIA_05052, ANIA_05955, rrd1, ANIA_00568, ANIA_04096, ANIA_06129, ANIA_07719, spt5, ANIA_07921, ANIA_09395, ANIA_02078, ANIA_03433, ANIA_05118, asf1, ANIA_08930, ANIA_08918, ANIA_03650, ANIA_01584, ANIA_08177, ANIA_08460, ANIA_10423, rcoA, ANIA_05859,
ANIA_07867, ANIA_08232, ANIA_04489, ANIA_07343, ANIA_05070, mdpE, ANIA_10640, ANIA_00766, xlnR, ANIA_01824, ANIA_03269, ANIA_02241, ANIA_08391, ANIA_04486, ANIA_04837, ANIA_08655, acuM, ANIA_06832, ANIA_07971, ANIA_01406, ANIA_04026, ANIA_08088, ANIA_02375, ANIA_02826, ANIA_04123,
ANIA_08636, ANIA_02644, ANIA_02852, ANIA_07507, ANIA_13001, ANIA_11098, ANIA_08590, ANIA_03280, ANIA_11112, ANIA_03835, ANIA_09013, fcpA, ANIA_00253, ANIA_02367, ANIA_11169, ANIA_00742, ANIA_04785, MED19, ANIA_03911, ANIA_02725, ANIA_09292, ANIA_08506, ANIA_00835, ANIA_11093, ANIA_08666,
ANIA_04972, ANIA_04981, ANIA_10548, ANIA_00556, ANIA_02136, ANIA_04185, ANIA_07346, ANIA_06221, med7, ANIA_06759, ANIA_02211, ANIA_07951, ANIA_08732, ANIA_03768, ANIA_02780, ANIA_02785, ANIA_04343, ssuA, ANIA_10551, ANIA_07776, ANIA_06846, ANIA_04933, ANIA_03108, ANIA_08596, ccr4,
ANIA_10679, ANIA_10105, ANIA_05808, ANIA_02839, ANIA_05170, ANIA_10606, ANIA_08894, ANIA_03900, ANIA_03250, ANIA_05555, ANIA_01641, sreA, ANIA_11099, ANIA_10638, ANIA_04985, ANIA_09047, ANIA_07379, ANIA_05078, ANIA_01569, ANIA_00223, sclB, ANIA_08271, sebA, ANIA_08355, nirA,
ANIA_02652, ANIA_11003, ANIA_00853, ANIA_05980, ANIA_07592, htz1, nut2, ANIA_07596, ANIA_00291, ANIA_02650, ANIA_06788, ANIA_10670, ANIA_00680, ANIA_10832, ANIA_04744, ANIA_08902, ANIA_02001, areA, ssn8, ANIA_03385, ANIA_03356, ANIA_08111, ANIA_04002, ANIA_06790, ANIA_09025,
ANIA_08645, ANIA_03986, ANIA_01705, ANIA_01183, ANIA_08125, MAT2, ANIA_01402, ANIA_11195, ANIA_09293, ANIA_06091, ANIA_01848, ANIA_02324, ANIA_03533, ANIA_03391, ANIA_08298, ANIA_06747, ANIA_04210, ANIA_11216, ANIA_02278, ANIA_07508, ANIA_07073, srb8, ANIA_10979, jhd1, ANIA_02016,
ANIA_09458, ANIA_05609, ANIA_02763, ANIA_05040, ANIA_03769, nut1, ANIA_04485, clcA, ANIA_06396, ANIA_06667, cyp6, ANIA_09026, ANIA_04626, srb5, ANIA_06109, ANIA_02422, ANIA_10543, ANIA_05274, ANIA_00718

Genes annotated directly: involved in, IBA (108):
ace1 ace2 ANIA_00083 ANIA_00273 ANIA_00364 ANIA_00440 ANIA_00709 ANIA_00928 ANIA_01077 ANIA_01217 ANIA_01265 ANIA_01416 ANIA_01518 ANIA_01736 ANIA_01820 ANIA_01893 ANIA_01997 ANIA_02009 ANIA_02296 ANIA_02354 ANIA_02553 ANIA_02597 ANIA_02677 ANIA_02700 ANIA_02718
ANIA_02748 ANIA_02782 ANIA_02905 ANIA_03050 ANIA_03353 ANIA_03420 ANIA_03506 ANIA_03667 ANIA_03863 ANIA_03926 ANIA_03994 ANIA_04263 ANIA_04320 ANIA_04361 ANIA_04570 ANIA_05003 ANIA_05099 ANIA_05182 ANIA_05218 ANIA_05349 ANIA_05510 ANIA_05533 ANIA_05583 ANIA_05640 ANIA_06295
ANIA_06430 ANIA_06503 ANIA_06675 ANIA_06806 ANIA_06884 ANIA_06889 ANIA_06998 ANIA_07297 ANIA_07300 ANIA_07332 ANIA_07376 ANIA_07580 ANIA_07923 ANIA_07942 ANIA_08035 ANIA_08076 ANIA_08103 ANIA_08529 ANIA_08643 ANIA_08663 ANIA_08774 ANIA_08817 ANIA_08858 ANIA_08973 ANIA_09050
ANIA_09117 ANIA_09373 ANIA_10120 ANIA_10132 ANIA_10294 ANIA_10467 ANIA_10492 ANIA_10524 ANIA_10775 ANIA_10789 ANIA_10911 ANIA_10912 ANIA_10953 ANIA_11165 ANIA_11222 ANIA_11793 apdR arp4 atfA atnN crzA eaf3 farB1 hapB hapE
lreB nsdD orsD soh1 srb7 srrA yaf9 zfpA

Genes annotated directly: involved in, IBA; IEA (33):
- ANIA_11212 (C2H2 finger domain transcription factor)
- ANIA_04720 (C2H2-type zinc finger protein)
- ANIA_00486 (uncharacterized protein)
- adaB (chromatin-binding transcription regulator ADA2)
- epl1
- ANIA_05431 (Zn(II)2Cys6 transcription factor)
- rgr1
- ANIA_04878 (grainyhead-like protein)
- ANIA_02854 (putative forkhead transcription factor Fkh1/2)
- ANIA_04894 (SAGA histone acetyltransferase complex subunit SPT7)
- ANIA_02270 (protein amdA)
- med8 (RNA polymerase II mediator complex subunit MED8)
- amdX (protein amdX)
- rvb2 (RuvB family ATP-dependent DNA helicase reptin)
- ANIA_06733 (putative C2H2 finger domain protein)
- srb4
- hxnR
- ANIA_05966 (protein rfeC)
- ANIA_08735 (Zn(II)2Cys6 transcription factor)
- ANIA_03637 (uncharacterized protein)
- ANIA_01298 (basic helix-loop-helix domain-containing protein)
- ANIA_05659 (C2H2-type zinc finger protein)
- ANIA_08357 (uncharacterized protein)
- ANIA_04013 (FTFMHR domain-containing protein)
- ANIA_09538 (uncharacterized protein)
- esa1
- rvb1 (RuvB family ATP-dependent DNA helicase pontin)
- ANIA_00333 (C2H2 type zinc finger domain protein)
- sconB
- med6 (mediator complex subunit MED6)
- ANIA_07118 (uncharacterized protein)
- ANIA_04521 (protein fhpA)
- ANIA_05375 (uncharacterized protein)

Further genes annotated to more specific terms (200):
alcR, ANIA_10600, ANIA_03684, pacC, ANIA_02973, napA, ANIA_04821, ANIA_00619, ANIA_10491, ANIA_06312, ANIA_06715, ANIA_04236, ANIA_09516, ANIA_00825, ANIA_03683, ANIA_04861, atrR, ANIA_06578, ANIA_08469, creA, ANIA_02957, ANIA_02020, cpcA, ANIA_03761, ANIA_01678,
ANIA_09328, hdaA, ste20, ANIA_02208, ANIA_10192, ANIA_05390, rpt4, hulA, hapX, basR, znfA, ANIA_10463, ANIA_08190, ANIA_00387, somA, ANIA_10043, ANIA_10432, ANIA_00197, ANIA_06392, mbf1, rlmA, spt4, ANIA_01812, pob3, ANIA_06684,
ANIA_03760, qutA, atfB, ANIA_08129, ANIA_05420, ANIA_10517, ANIA_05494, ANIA_08753, ANIA_08473, ANIA_07695, ANIA_03075, ANIA_06762, ANIA_07553, ANIA_00507, ANIA_03178, ANIA_05806, ANIA_07584, ANIA_05220, rsmA, ANIA_06030, ANIA_00863, ANIA_01303, ANIA_02122, ANIA_01649, toa2,
ANIA_11818, ANIA_06264, sin4, ANIA_01546, aflR, ANIA_07919, ANIA_04900, ANIA_10541, ANIA_03063, ANIA_03154, ANIA_01453, hir3, ANIA_04510, hacA, pin1, ANIA_02701, ANIA_09141, ANIA_08092, ANIA_05894, ANIA_05412, ANIA_06837, ANIA_05299, ANIA_01669, qutR, ANIA_03074,
ANIA_10961, ANIA_06828, ANIA_08938, swc4, ANIA_05924, ANIA_02944, kapC, nctB, ANIA_03578, ANIA_00533, ANIA_00026, ANIA_05973, flbD, ANIA_05476, ANIA_11228, ANIA_10976, ANIA_03549, afoA, ANIA_03300, ANIA_09164, ANIA_03868, ANIA_08164, ANIA_10334, ANIA_10262, ANIA_09043,
ANIA_01829, ANIA_03501, ANIA_08772, ANIA_08079, uaY, ANIA_01924, ANIA_10331, ANIA_05651, steA, spt6, psrA, ANIA_08885, ANIA_08447, ANIA_04247, pkaA, ANIA_07434, ANIA_01024, ANIA_07061, ANIA_05643, ANIA_10059, ANIA_08441, amdR, ANIA_06988, ANIA_05775, ANIA_02615,
ANIA_01927, ANIA_07170, ANIA_03693, ANIA_01902, ANIA_02667, ANIA_07190, ANIA_08509, ANIA_05259, ANIA_07788, mac1, ANIA_00202, ANIA_02811, ANIA_04527, ANIA_07189, ANIA_01729, ANIA_04062, ANIA_06446, ANIA_10970, pacG, ANIA_08377, ANIA_05691, ANIA_05294, rpt3, ANIA_03065, rpt1,
ANIA_09352, ANIA_00885, kin28, ANIA_07661, ANIA_08345, ANIA_07106, ANIA_05870, facB, ANIA_03290, ANIA_05279, ANIA_10957, farA, ANIA_12314, ANIA_10300, ANIA_08431, ANIA_06173, ANIA_06015, ANIA_01368, ANIA_08778, ANIA_04561, ANIA_02956, ANIA_08916, nap1, ANIA_05405, AN1226
